Gene set: sphingolipid metabolic process (GO:0006665)
Species: Drosophila melanogaster
Database: FlyEnrichr library GO Biological Process GeneRIF Predicted zscore
Set type: genes predicted for the term from their co-expression with genes already linked to it

Genes (45):
- SLC22A (SLC22A family member)
- Dif (Dorsal-related immunity factor)
- Gk1 (Glycerol kinase 1)
- gzl (godzilla E3 ubiquitin protein ligase)
- lqf (liquid facets)
- unc-104 (uncoordinated-104)
- ACC (Acetyl-CoA carboxylase)
- mxt (mextli)
- Amph (Amphiphysin)
- Nf1 (Neurofibromin 1)
- Acsl (Acyl-CoA synthetase long-chain)
- whd (withered)
- Shal (Shaker cognate l)
- rdgB (retinal degeneration B)
- nec (necrotic)
- foxo (forkhead box, sub-group O)
- dlg1 (discs large 1)
- Wdr62 (WD repeat domain 62)
- mino (minotaur)
- Pkn (Protein kinase N)
- Nep4 (Neprilysin 4)
- rut (rutabaga)
- anchor (anchor)
- speck (speck)
- eas (easily shocked)
- LpR1 (Lipophorin receptor 1)
- Cds (CDP-diacylglycerol synthase)
- norpA (no receptor potential A)
- Plc21C (Phospholipase C at 21C)
- bun (bunched)
- Rim2 (Replication in mitochondria 2)
- Blimp-1 (Blimp-1)
- dsb (debris buster)
- drpr (draper)
- Ace (Acetylcholine esterase)
- wit (wishful thinking)
- Pde6 (Phosphodiesterase 6)
- stmA (stambha A)
- Apoltp (Apolipoprotein lipid transfer particle)
- CLIP-190 (Cytoplasmic linker protein 190)
- Lpin (Lipin)
- Oda (Ornithine decarboxylase antizyme)
- Actbeta (Activin-beta)
- futsch (futsch)
- PGRP-LC (Peptidoglycan recognition protein LC)
